Organism: Homo sapiens
Source: Harmonizome dataset GEO Signatures of Differentially Expressed Genes for Diseases
Set type: disease perturbation
Association: gene-disease associations by differential expression of gene following disease perturbation
Measurement: gene expression by microarray

Increased expression (300):
PCNX2, CDC42BPG, TMEM52B, MPRIP, MDGA2, ITPRID1, LANCL3, NALF1, C2CD2L, RAB3B, INPP5D, LOC728099, SPACDR, RUNX1, FLACC1, DUSP13B, RPE65, BEST3, GRIN2A, RUNX2, MICAL2, ARPC2, A4GALT, CD40, PLXND1,
RGS13, LINC00619, TRPM1, VMA21, FRMPD4, ADRA1A, DEFB114, GRIA1, HOXD9, KCNJ3, CCL15, LOC284661, KCNA3, NPAS3, NBEAP1, ARGLU1-DT, NIN, SLC1A4, REC8, DCUN1D3, ADAMTSL4, UNC45B, KLHL29, PDE4DIP, PKP2,
OTX2, NOTCH3, STBD1, INSYN2A, ZNF543, FIMP1, GRHL3, RORB, MGC20647, MCAM, RBM19, PLEKHG2, ANK1, KCNJ2-AS1, RGS11, BTN2A2, VENTXP1, CENPI, CDK5R1, SHOX, PHF13, SPHK1, FADS1, SLC17A8, DNAH12,
LARGE1, H2BC3, ASB14, CD86, LIPA, SLC6A4, CABYR, TMSB10, LMOD3, LIN28A, LOC100506258, OLIG1, NSUN3, ZNF81, MYO9B, ZNF773, PHF19, UNC5B, BABAM2, CILP, STEAP3, ZFHX4, ADAMTS17, PRO2949, ST8SIA2,
KRABD3, FGF18, TIMP1, CDK2, MSH4, KCNB2, LOC100127974, PDE3B, TRIM14, LOC401317, SLC8A1, P4HA2, C10orf71, LOC100505658, MAP3K6, NSMAF, IFITM10, FAM24A, KIF27, CLTC, QSOX1, SFXN5, ABHD12B, S100A13, MTSS1,
PLEKHA6, HDAC9, FOXK1, H3C3, MSR1, MCM3AP-AS1, RP1, PDK3, SATB2-AS1, PRO1596, LINC00486, RAB9BP1, NHEJ1, LOC283214, DIAPH3, PAQR9, SEPTIN3, HAO1, LOC339298, LZTS1, SPC25, CLEC1B, CDH18, UBTD1, ENTPD1,
GCG, CDH3, KLF12, DNAJB7, SLC5A10, GABRG1, ACAN, SLC4A10, HPS1, HOXB7, PTGFR, MAGEE2, IL10, CCDC150, GDNF, LMO4, FCHSD1, DHX8, CTCFL, EIF4EBP1, LINC00334, CHD1L, IBSP, CDC42BPA, LINC02870,
LOC100130111, PLA2G2E, TACSTD2, PLSCR3, FANCI, ADAMTS8, SERPINB5, MYH8, BMAL2, RAB3D, TMCO5A, GLRA3, INHBE, COL22A1, FCRL1, PCYT1A, TUBA1B, BLVRA, ACTN1, NLRP3, ACOT7, LOXL2, OVGP1, KCNK12, NLGN2,
DUXAP10, PCDHB1, TRDV3, INKA2, INPP4A, SUN5, FRMPD1, MAP4, IFNA17, NCR1, ALPL, CYP4F3, MRGPRX1, GABRR1, NEUROD2, EREG, ARL11, PRSS12, RASGEF1B, RBL1, SNX24, ARMC3, TPM3, OPN5, LOC374890,
LOC283693, FBXO41, NPC2, CSMD3, RNF123, CCL13, KCNQ1-AS1, RNF125, PABIR3, MIR137HG, ZSCAN4, CNTNAP1, CASR, TMLHE-AS1, ASCL1, B3GALT1, TRIM67, LOC100132207, LOC400590, ELOVL4, CLIP3, DGKQ, SLC36A1, BIRC5, NDE1,
ABL2, ENTPD7, MAP4K4, GYPA, LY86-AS1, PIP4K2B, AXIN1, CANT1, NRP2, LOC339166, STIMATE, SFXN3, RPS6KA4, SNAI3, LOC400655, IL26, SOX13, MYO5A, MAP3K12, RETNLB, OSCAR, PPM1J, PDGFA, INTS4, H2BC15,
RIMBP2, KLB, TMEM130, H2BW2, C1RL-AS1, GSN, PDLIM7, GPR85, DDB2, PLD2, FEZF2, FGF1, RLN1, SERPINA1, KLHL32, SLC22A5, PLXDC1, SH3TC2, MRTFB, DHRS9, LAGE3, ADAD1, HOXD-AS2, APOH, CD209

Decreased expression (300):
MIR4453HG FBXL17 METAP1D PGS1 EMSY GTF2A2 DDX27 LIMD1 TCEA1 CECR2 TOMM70 SEC24B-AS1 NIT1 TRMT10A BLOC1S5 TSLIG3A ZNF226 SLC30A4 RTF1 ERG28 LRIG2 NMNAT1 FOXE1 MSH3 ENOSF1
RABGAP1 POU2F1 TULP4 SEC22C NSD3 AP4S1 SAYSD1 ISCA1 ZNF396 KLF13 FERMT1 ESD ING3 UCHL5 USP9X TJAP1 MLXIP CATSPERE UBE3A RNF170 PMPCB RNF141 AGPAT3 TMPRSS12 LOC100506368
GUF1 UNC50 DRC2 PUS3 CCDC112 SLC10A5 LOC100506302 LOC286161 ZKSCAN5 SUGT1P3 FLYWCH1 PRKAA2 ZNF614 CRTC3 KDM4B LOC283682 ANKS1B ANKUB1 KRAS ADNP ERICH1 MRI1 PHF20 UQCRB C5orf47
BORCS7 TMEM80 NOL6 DMAC2L TCP11L2 SUCO SDCBP2-AS1 ACSM2A OR5J2 PFKFB2 ZNF551 MPC1 ZNF271P MACIR RASSF9 FTO PEBP1 ELMOD2 C6orf141 ZRANB3 DUT ZBED5 MYNN PGBD2 LINC00240
GOSR2 SERP1 ZNF3 ZNF697 KRT40 PPP4R3B FBXL3 SEMA3D SETDB2 DNAJC24 RBM26 ETFBKMT EML5 SEMA4D MDC1 ING5 COMMD6 ACVR2B LSS LOC284926 ZNF585A LRRC37A4P TPTE RPL34 VSX1
ZBED3-AS1 ZNF346 PCBD2 MED13L ZNF518A SPG21 CC2D1B TTC23 ZNF135 WDPCP CDKL3 NEXMIF COX8C TPCN1 LAMB2P1 GRIK1-AS2 DICER1-AS1 RFT1 ST7 ZNF234 FOXN1 SLC39A12 LOC440934 LOC100506489 L2HGDH
GID4 ZNF182 CRIPTO NAG18 POLR3E SPACA9 NUP210 TIGD7 TNPO1 ZNF420 ALG2 ZNF732 FN3KRP LOC728024 RPL37 LOC100130429 RADX SNRNP200 D21S2090E EIF3M MRPS31 NCAM1 SCPEP1 ACSM5 RMP64
QDPR GTF3C4 SHLD2 ZNF626 GLI4 BCL11B WIPI2 ZNF747 TYRO3P LOC727944 SREK1 LYRM7 FHIP2A THEM4 SNTB2 SETMAR SIPA1L3 LOC158434 GRIP1 LOC100131510 LOC554207 ZNF844 TARDBPP1 SETD1B RHD
RDH13 STX17 MTCL2 SLC25A17 LOC100129069 SS18L2 PARP11 LMBRD2 JRKL DNAH7 TMPRSS13 NEK1 LPP-AS2 IFT74 FBXO4 ZNF789 NR2E1 INO80 CNTN5 DNAI4 LRRC40 MTHFSD RS1 ZNF670 CDNF
FOXO3 PCBP1-AS1 ZNF14 ZNF547 BRAP ZNF441 PTGR3 ATP8B5P ZNF157 ZNF594 TRPM6 ERVW-1 LOC100287896 HERC1 ZHX3 WDR17 PNPLA7 TTC4 MED25 SYCP2 WDR31 WFDC11 CCDC110 ZNF137P RSPO2
IFT81 POFUT1 LOC283713 KCTD7 THAP5 IL20RA TADA2A C22orf39 ABCC4 CCDC121 MORC2-AS1 CEP290 TLK1 ASCL3 CCDC198 THEMIS TXNL1 CREB3L2 CNGA4 AP4B1 LYPLAL1 GABRA5 TTC29 WDCP MAGEB18
BCAP29 SBNO1 SNX29 TAPT1 KIAA1671 TGS1 ZSCAN20 GLIS1 MOB3B ZNF823 THUMPD1 LOC100506473 NXPE3 METTL13 DNAJC13 SPRTN LOC100505878 ATP5PF AQP6 TMED8 AZI2 VAV2 ASH1L TBC1D1 PHKB

Set: Papillary Carcinoma of the Thyroid_Thyroid Gland (MMHCC)_GSE3467
Study: GSE3467
Link: http://www.ncbi.nlm.nih.gov/geo/query/acc.cgi?acc=GSE3467
